# Embryonal Rhabdomyosarcoma

Organism: Homo sapiens
Source: Enrichr library DisGeNET
Set type: genes associated with a disease
Resource: https://www.disgenet.org

Genes (90):
- AGER (advanced glycosylation end-product specific receptor)
- AHSA1 (activator of HSP90 ATPase activity 1)
- AIMP2 (aminoacyl tRNA synthetase complex interacting multifunctional protein 2)
- AKT1 (AKT serine/threonine kinase 1)
- ALK (ALK receptor tyrosine kinase)
- AMER1 (APC membrane recruitment protein 1)
- APEX1 (apurinic/apyrimidinic endodeoxyribonuclease 1)
- ATRX (ATRX chromatin remodeler)
- BUB1B (BUB1 mitotic checkpoint serine/threonine kinase B)
- CDK4 (cyclin dependent kinase 4)
- CDKN1C (cyclin dependent kinase inhibitor 1C)
- CIB2 (calcium and integrin binding family member 2)
- CRK (CRK proto-oncogene, adaptor protein)
- CXCR4 (C-X-C motif chemokine receptor 4)
- DICER1 (dicer 1, ribonuclease III)
- DMD (dystrophin)
- EGFR (epidermal growth factor receptor)
- EPHB2 (EPH receptor B2)
- ERBB2 (erb-b2 receptor tyrosine kinase 2)
- ESR1 (estrogen receptor 1)
- ETV6 (ETS variant transcription factor 6)
- FGF2 (fibroblast growth factor 2)
- FGFR4 (fibroblast growth factor receptor 4)
- FOXO1 (forkhead box O1)
- FSD1 (fibronectin type III and SPRY domain containing 1)
- FSD1L (fibronectin type III and SPRY domain containing 1 like)
- GLI1 (GLI family zinc finger 1)
- GRAP2 (GRB2 related adaptor protein 2)
- HEY1 (hes related family bHLH transcription factor with YRPW motif 1)
- HGF (hepatocyte growth factor)
- HPSE (heparanase)
- HRAS (HRas proto-oncogene, GTPase)
- HTC2 (hypertrichosis 2 (generalized, congenital))
- IARS1 (isoleucyl-tRNA synthetase 1)
- IGF1R (insulin like growth factor 1 receptor)
- IGF2 (insulin like growth factor 2)
- ILK (integrin linked kinase)
- JUP (junction plakoglobin)
- KRAS (KRas proto-oncogene, GTPase)
- MAP2K7 (mitogen-activated protein kinase kinase 7)
- MAPK1 (mitogen-activated protein kinase 1)
- MAPK14 (mitogen-activated protein kinase 14)
- MAPK8 (mitogen-activated protein kinase 8)
- MDM2 (MDM2 proto-oncogene)
- MEF2A (myocyte enhancer factor 2A)
- MIR206 (microRNA 206)
- MOK (MOK protein kinase)
- MTOR (mechanistic target of rapamycin kinase)
- MYCN (MYCN proto-oncogene, bHLH transcription factor)
- MYOD1 (myogenic differentiation 1)
- MYOG (myogenin)
- NCAM1 (neural cell adhesion molecule 1)
- NCOA1 (nuclear receptor coactivator 1)
- NCOA2 (nuclear receptor coactivator 2)
- NELL1 (neural EGFL like 1)
- NOTCH1 (notch receptor 1)
- NR0B1 (nuclear receptor subfamily 0 group B member 1)
- NRAS (NRAS proto-oncogene, GTPase)
- PAX3 (paired box 3)
- PAX7 (paired box 7)
- PIK3CA (phosphatidylinositol-4,5-bisphosphate 3-kinase catalytic subunit alpha)
- PIK3CB (phosphatidylinositol-4,5-bisphosphate 3-kinase catalytic subunit beta)
- PIK3CD (phosphatidylinositol-4,5-bisphosphate 3-kinase catalytic subunit delta)
- PIK3CG (phosphatidylinositol-4,5-bisphosphate 3-kinase catalytic subunit gamma)
- PLAT (plasminogen activator, tissue type)
- POLDIP2 (DNA polymerase delta interacting protein 2)
- PPP1R2C (PPP1R2 family member C)
- PRKDC (protein kinase, DNA-activated, catalytic subunit)
- PROM1 (prominin 1)
- PTCH1 (patched 1)
- PTEN (phosphatase and tensin homolog)
- RNF19A (ring finger protein 19A, RBR E3 ubiquitin protein ligase)
- SGCA (sarcoglycan alpha)
- SLC2A4 (solute carrier family 2 member 4)
- SLC67A1 (solute carrier family 67 member 1)
- SMAD4 (SMAD family member 4)
- SMO (smoothened, frizzled class receptor)
- SOS1 (SOS Ras/Rac guanine nucleotide exchange factor 1)
- SPRY1 (sprouty RTK signaling antagonist 1)
- SUFU (SUFU negative regulator of hedgehog signaling)
- SUV39H1 (SUV39H1 histone lysine methyltransferase)
- TEAD1 (TEA domain transcription factor 1)
- TERT (telomerase reverse transcriptase)
- TH (tyrosine hydroxylase)
- TP53 (tumor protein p53)
- TSPAN31 (tetraspanin 31)
- WNT2 (Wnt family member 2)
- YAP1 (Yes1 associated transcriptional regulator)
- YBX1 (Y-box binding protein 1)
- YY1AP1 (YY1 associated protein 1)
